Organism: Homo sapiens
Source: Harmonizome dataset CCLE Cell Line Gene Expression Profiles
Set type: cell line
Association: gene-cell line associations by differential expression of gene across cell lines
Measurement: gene expression by microarray

High expression (518):
LOC148696, LOC100126784, CHRNA4, KCNQ1DN, TRARG1, TP53TG5, SLC5A10, TMEM109, TAAR5, HIP1R, FABP2, PWWP2B, EPN1, IL34, GDF2, LYZL4, SIGLEC8, C2CD4B, KCNG2, NOS2, TRPC2, CYP11B2, POU5F1P4, AOC4P, KIFC3,
KRT19P2, ANKRD33B, RNF151, POGLUT2, HMGA1P4, JAK1, KCNIP3, IGFALS, USP47, DCAF12L1, EDN2, ACSM5, VWA7, DKKL1, APOL2, RBBP8NL, NMRK2, PFDN1, CDRT15L2, TYRO3P, BICC1, BPIFA3, ALPK2, SLC26A1, LOC283335,
FAM170A, ARRDC1-AS1, NTN3, LINC00028, CRISPLD2, SLC28A1, FNDC8, SCUBE1, CYP2A7, PHLDB1, ADAMTS16, SLC61A1, OPTC, DNAJB6, SIRPA, CLNK, TMUB1, PLEKHN1, SHROOM4, NACC1, MYH13, FBXL21P, SLC23A3, DCDC2B, ARVCF,
HSF4, RASAL2, LOC100505515, IGLV3-10, RNLS, VRTN, LOC286359, CLCN1, FSCN2, CYB5R5, SYNPO, NNMT, TCF15, HOGA1, MYL10, PSG4, PRAMEF11, WWC1, CDR2, TLCD4, SMO, LOC100130987, APPBP2, PCDHA5, BIVM,
ADAP2, MIDN, TSPAN17, PARD3, HSPA12B, GIGYF1, C1QA, CLCNKB, ADAMTS10, DRD4, TEKTL1, CHST8, PREX2, CD2AP, PTCRA, B9D2, CTRB2, BBS10, REG3A, H1-7, SMG5, PRXL2C, HSPB2, TNFAIP6, PCDH20,
HOXB1, MRM1, KCTD4, TPD52L3, NPFF, LEPROT, PTPRD, LINC00482, LOC100505835, RIN1, GJC2, NIBAN2, FAM185A, KRTAP5-9, SLC6A3, KCNIP1, ARMC5, GALNT14, PDCD1, NYX, ADRA2B, SPATA31G1, GNPTAB, DZIP1L, LOC100422737,
F11, SHISA9, ZNF358, TMEM151A, KLF16, DHCR24, AMH, BBC3, RBPJL, SLCO4C1, TRIM56, SPINT3, SLC17A3, AKAP4, RAB9B, SLC22A2, SYNGAP1, DNAAF8, SIPA1L3, FBXL19-AS1, PROP1, NLN, LRRC8E, EXOC3L4, LOC100507487,
ANKS3, ZNF783, DES, PCSK4, SSC5D, NECTIN3-AS1, TP53BP2, TPSD1, IGFN1, HSPA5, FRMD7, MIR3936HG, PIGQ, RAB42, FLJ13224, PI16, SSBP4, LOC100506498, BTNL3, SLC23A1, SEMA5B, KL, IL38, KLHDC7A, LELP1,
CES1P1, TSC1, SLC5A5, PDE10A, NKX6-1, PERM1, SLC7A10, AMER1, CPNE7, HCG9, TCAP, MAPK4, ACTG1, COQ8B, TRBV7-8, RRAD, ZNF395, SYT13, ERC1, TBC1D9B, ALPK3, CLSTN3, MAP3K21, CCIN, MAPK8IP3,
ADAMTS15, TLCD3B, HMX1, SYNDIG1L, PPBPP2, PHF24, CTDNEP1, SLC5A8, RWDD3, C5orf15, BAAT, ARSL, CYP2W1, TSSK6, C20orf141, NANOS3, CCDC120, ELMOD3, LINC00323, FSTL3, SSTR4, LOC100506489, STAB2, FARP1, WFIKKN1,
FAHD1, CNPPD1, MAP3K10, PLCB4, LY6G6F, MGAT5B, FLJ45513, KMT5C, RHPN1, EXOC3L1, CAMKK1, LOC255654, SIX5, PDZD2, LOC401317, CCDC60, EPO, LY6G6E, NEURL3, PNCK, DIAPH3, LIPC, LOC729164, SYCN, PRKACG,
BHMT2, OTOF, C20orf144, CHRNE, PRM2, LCN1, RBFA, LOC389332, KCP, KDM3B, KCNC2, LINC00445, NXF5, LOC100129935, B4GALT2, LINC00421, LOC645188, MYL7, EPCIP, SKP1, PLD2, BRME1, PSG2, COL20A1, CFAP74,
UTP20, VPS29, PPARD, TSPAN2, C20orf173, LOC100505774, C22orf31, UBFD1, KHDC3L, CRNN, PRX, C2CD4C, PRR29, GAL3ST1, CRHR1, LOC100506571, NPPA, CCNYL2, WDR88, THRAP3, BORCS6, GNAT1, SPTBN4, CNN3, FGF23,
CCL24, PPP1R12C, WNT2B, CIMAP1D, NEU2, TSPAN10, OR7D2, TRPV6, STEAP3, PPP1R9A, TM4SF18, PRSS50, MYOG, MMP24, SSPOP, DYRK1B, BAZ1B, CRYBB3, PDILT, NR5A1, TMEM184A, HOXC8, FGFR1, JPT2, ANXA4,
CELF3, CAPN11, GRM4, SPEF1, PPME1, SENP3, EVC, LOC145694, LINC00466, FERD3L, CABP4, TRAV5, CLDN2, FABP3, MORN1, TRPM5, CHST3, SERPINF2, TMEM174, RCE1, SHPK, FAM107A, RBM27, PDZK1IP1, FN3K,
RTEL1, PLEKHJ1, LOC441204, SDS, CFAP410, ADAMTSL3, SDHAF2, GJC1, LRRC45, LIM2, QPRT, RHOBTB1, PKP4, HSD3B7, TNFSF10, WDR27, HBM, IL20, MDGA1, SFRP5, OBP2A, PSG1, RBM12B-AS1, ZBED10P, OR7A10,
MTCL1, AMFR, BMP10, SLC22A8, HSPA12A, NDRG1, LHB, CBARP, CRYGC, CDH16, CFAP100, SPACA4, PUM3, LOC221122, SNTG1, SLC19A4P, AMHR2, EPX, GFRA1, CNMD, LINC00304, LOC100505978, AVP, GGTLC1, SSC4D,
CDC42BPG, KLF6, TEX44, GJB4, SPPL2C, LINC00851, ALPI, RHBDF2, PRRC2A, MGAT1, FANCC, GLIS3, ZNF683, IQSEC3, BABAM2, TRIM44, ITGB3, KLK9, MLYCD, RELN, IGLV2-14, SEMA6C, SLC25A47, CREBBP, KCNK4,
WARS2, SLC12A9, KLKB1, MRPS34, IQCF6, ROR2, RPUSD1, RALBP1, AFAP1L1, MRPL37, HOXA3, MATN2, GSX1, SMIM10, CDH15, ST6GALNAC6, HSP90B1, P2RX4, CPA5, LOC284798, NHS, AMDHD2, EVX1, ALAS2, COL4A1,
TRAF2, IRS4, FAM99B, HTR5A, FAM193B, IGHV1-46, ARHGAP6, LRRN4, ABLIM3, SPDYE1, CEMP1, ANO2, TPSAB1, LLGL1, ABTB2, ABCB1, SETD1A, TAS2R14, LATS2, ABCB8, SLC22A6, PGBD5, PCDHA10, PRKCG, MRPL44,
ANKRD2, DCDC2, CFAP73, NPC1, PDX1, CARMIL3, ADAM7, ACADS, LILRA1, SLC15A4, HAPLN2, GALP, RAB40A, SUPT5H, TTLL6, LOC91450, SEMA6B, PDCL2

Low expression (463):
FKBP2, CRMA, VIP, CYP2B6, TRAPPC6B, SNX18, FKBPL, AURKC, ADCY5, PCGF1, HEATR5A, PANK4, TNKS2, SUGT1P1, ANKAR, ARIH1, FEM1B, CPA3, PI15, ERCC6, CXCL13, LOC100506999, MPC1, STIM2, HIRA,
MTNR1A, TRPC5, MAML3, MRPL20, ETFDH, SCYL3, THAP7, PTGFR, G3BP2, SOX5, CC2D2B, EIF1B, GTF2I, SPRING1, SMAP2, SNRNP35, OR51B5, CHD8, TBX22, LOC729506, GVINP1, ATP5IF1, RABGGTA, LINS1, KLHL28,
ERP29, LOC148413, STX18, THTPA, SLC25A17, DCUN1D4, PPP4R2, YARS1, UBE2K, CYP27B1, GUF1, AP1AR, CYSLTR2, SLC10A4, ADSS2, L2HGDH, CAPN7, GREM1, WARS1, SCG3, TAAR2, OLFM4, EN1, PPP1R12B, CHST4,
PRMT9, CFAP44, TNRC6B, CNOT3, MARK3, CCT6B, MAGOH, ARFIP2, ZBTB6, TECPR2, MBD6, NFX1, KDM5C, PPCDC, ZBTB14, LOC100507250, ZNF549, ARG2, USP38, TAS2R10, PBRM1, CCDC174, RPA2, C2CD4A, METTL18,
KIR2DL3, CDC42, SLC25A51, ANAPC10, UBXN10, GDI1, LINC00471, STRN3, FCF1, ZNF565, PDIK1L, UBR1, TGFB3, ZFYVE21, SLC23A2, VCPKMT, KCNJ3, ZNF563, ZKSCAN8, ZNF252P-AS1, LOC100652931, SREBF2, TRIP4, COPG2, DAOA-AS1,
IL40, PITPNC1, RHNO1, H2BC7, DDOST, ANKRD13C-DT, ARNT, STK31, PHYHIPL, ENTPD5, ELAVL2, ARIH2OS, TDRD1, HHLA2, S100G, SEPSECS, ESS2, SMARCB1, ITPK1-AS1, LRRC4C, RAB3C, SETD5, TSACC, ASMT, ZNF16,
LOC100505685, PROM1, TOP2B, SENP5, POLDIP3, SYTL5, SOS2, PROK2, HTN3, ABHD17B, SOWAHA, SNRK, SDR39U1, MAX, PATL2, NFYA, IKZF2, AZI2, CPSF2, NR2C2, ZMAT1, DYNLT2, ANAPC2, EML2, SNHG10,
DNAL1, RAD18, DEFB127, EGR2, HCAR1, MAD1L1, NAA11, PLA2G10, RMND5A, AHCYL2, LDLR, YLPM1, ACO2, PPP2R3C, WDR25, OAZ2, ERCC4, CRELD2, CYP24A1, STX5, GRM7, POLA2, GAP43, TNIP3, LINC02915,
TSBP1, ZBTB26, SMARCD2, MYH8, CCDC163, C9orf85, CYP27C1, FIP1L1, NCKIPSD, EXOSC10, PDK3, OGN, LINC00486, PLIN1, SRSF5, TRIM23, CBX4, CFAP418, GBA2, CYP4Z1, NAF1, TTC39B, PAPSS1, KRT6A, PAPOLA,
TTLL1, CLDN17, RRN3, ITGAM, ING2, LZIC, IKZF1, ELOA, WDFY3-AS2, WHR1, C1orf159, BBLN, TMEM94, DGCR8, TINF2, RPS19BP1, POPDC1, CHD2, SLC30A4, ELL3, UBQLN1, COL21A1, SENP1, LOC440117, LOC100507462,
RBM46, YIPF4, METTL6, PRDM7, SMDT1, AUNIP, NAPA, TAF1L, ANKRD37, DDX43, GRM6, VAMP2, SENP8, ZNF34, C1orf56, IL5RA, FANCM, ZFAND5, CABS1, LOC100271832, SLAMF6, KLHL12, MROH2B, PLK1, PDE4DIP,
ASCC3, NCOA7, PAFAH2, TOR3A, NUP50, MED12L, COQ6, SLC39A9, TENT2, PEX14, PRPH, PKD1L1, ZNF674, HSCB, TRMT2B, ALMS1, MGC16142, RAB5A, ADGRE2, MGC16275, SLC1A3, STON2, CSAD, HINT3, BASP1-AS1,
NR2E1, AQP9, PPP2R5C, PMS2P1, PREB, CKAP2L, MAT2A, VPS52, CEACAM3, KIAA1210, BMP6, SACM1L, KLC1, DCDC1, PER2, STARD5, STRN4, MYLIP, CHN2, ATXN3, CCDC66, OXNAD1, MLX, LIN52, TUBB1,
GPR82, UNC79, QTMAN, ZNF385A, MISO1, PRRX1, ZFYVE26, ASB17, LILRP2, GABRG3, PRR12, SNAPC5, HEMK1, SPCS1, TMEM185A, TENT5D, EP300, IER5, PAMR1, ALKBH1, PKM, S100PBP, TAS2R39, HYCC2, SNX31,
TTC21A, SCUBE2, WDR83, IRF3, KDM7A, ADAM6, SNAP29, FAM43A, ZNF320, ADGRD1, C4orf33, GGA1, DDX17, SLC22A9, PTCD2, KRT6B, SMC5, BRD1, DCTN3, KIAA0586, CENPT, GRIPAP1, NOP14-AS1, RCAN2, RNF122,
LOC100506083, FBXL17, LOC442028, NUP54, CLEC4F, DCP1A, DRC9, RBM42, PEX7, MED12, XPNPEP3, USP34, LOC727924, PPIP5K1, TSEN2, KLHL41, MYPOP, SAMD1, NR1D2, CFL1, IDH3A, PABIR1, BLNK, RING1, ZNF155,
SLC25A5-AS1, MAPK1, FAM209A, CCDC81, TRAPPC13, ADGRG2, LOC100506797, ZCCHC17, MYOT, F8, DLST, DIRC1, TIGD2, HSD17B6, ZSCAN32, MAPK14, OGG1, LYG1, R3HDM2, MED27, CCDC6, ATM, LRRC39, RPP14, C3orf18,
TRAV13-2, UBL7, SCAPER, CEP128, OTUD4, RNF123, FAM13A-AS1, TRIM28, ABHD6, ZNF560, ACVR1C, FAM9B, ZBED8L, MTA1, MPEG1, HELQ, CEP76, OR6W1P, RPTOR, EML3, CSGALNACT1, AP5M1, LYSMD1, MDH1B, KHNYN,
ARID1A, DCAF4L1, THAP6, NOVA1, CENPI, KBTBD3, FIZ1, SCYL2, PEX1, AGO2, GBGT1, IQCH, EMC10

Set: SLR24
cell line derived from kidney (Cancer Cell Line Encyclopedia)
